Organism: Homo sapiens
Source: Harmonizome dataset HuBMAP ASCT+B Annotations
Set type: cell type
Association: gene-cell type associations from curated genetic association studies
Measurement: association by various assays and literature curation

Genes (10):
ANXA1, CARHSP1, CD4, CD40LG, IL7R, KLRB1, NOSIP, PLAC8, SORL1, ZBTB16

Set: Thoracic thymus_CT1_Th17 cell
Link: http://purl.obolibrary.org/obo/CL_0000899
